Organism: Homo sapiens
Source: Probes & Drugs

Targets (6):
- CYP2D6 (cytochrome P450 family 2 subfamily D member 6 (gene/pseudogene)): biochemical pActivity 6.6
- RAD52 (RAD52 DNA repair protein): biochemical pActivity 5.97
- CYP3A4 (cytochrome P450 family 3 subfamily A member 4): biochemical pActivity 6.1
- HTR4 (5-hydroxytryptamine receptor 4): biochemical pActivity 7.35; cellular pActivity 7.05
- AMPC: biochemical pActivity 5.25
- KCNH2 (potassium voltage-gated channel subfamily H member 2): biochemical pActivity 7.51; cellular pActivity 7.33

Compound: CISAPRIDE
